# Magnesium

Organism: Homo sapiens
Source: Enrichr library PhenGenI Association 2021
Set type: genes mapped to variants associated with a trait
Resource: https://www.ncbi.nlm.nih.gov/gap/phegeni

Genes (96):
HMGB1P47, TRPM6, ATP6V1C2, PA2G4P2, ATP5MFP1, DIO3OS, RNA5SP430, ANO1, FGFR2, DAPK1, RNA5SP76, PRMT7, TRIML1, GALM, BHLHE40, TBC1D22A, TRIM46, HOXD9, IGSF11, LINC00615, PHACTR2, NAALADL2, SHROOM3, SLC34A1, RPS15AP5,
SALL3, OR8S1, SGCZ, MECOM, MUC1, ADAMTSL1, CERS6, FAUP3, SRMS, RPL17P29, HOXD8, RPL19P13, BOD1, PPP1CB, NMNAT1P2, TFAP2C, PLCB4, DCDC1, NKD1, PTMAP6, LUZP2, MIR8056, CDKL2, ASPM, DLGAP1,
MEG9, ITGA1, G3BP2, SPTLC3, SLC30A10, LINC01344, PAPSS2, CANT1, FGF14, LINC00523, NFIB, RNF10P1, CLDN14, MRPL2P1, RPL18P13, RNA5SP63, TMEM244, HEPHL1, OR5BS1, LOC283482, KATNBL1P4, DLK1, GRIK1, VIPR1, LINC01029,
DLGAP1-AS4, DLGAP2, SMARCA2, STEAP2-AS1, YWHAQP1, LOC101927924, LOC90768, PTMAP8, PLXDC2, GNG2, KIF26B, TEX47, MPPED2, OR10V7P, C8orf48, RPS26P38, LINC00290, CACNA1C, GRIK3, MIR4255, PDZD2
